Structure: immature loop of Henle ascending limb
Species: Mus musculus
Database: Alliance of Genome Resources curated wild-type expression
Identifier: EMAPA:35426
Parent terms: part of immature loop of Henle
Aspect: anatomical structure

Genes expressed here (2):
- Spp1 (secreted phosphoprotein 1): (TS23, RNA in situ) PMID:18618131
- Umod (uromodulin): (TS23, RNA in situ) PMID:18618131
